Mitochondrial Calcium Ion Transmembrane Transport (GO:0006851)
Homo sapiens, Enrichr library GO Biological Process 2026

Set type: genes annotated to a Gene Ontology biological process
Resource: http://www.geneontology.org/

Genes (14):
GHITM, LETM1, LETM2, MCU, MCUB, MCUR1, MICU1, MICU2, PMPCB, SLC25A23, SLC8A3, SLC8B1, SMDT1, TMEM65
